GO term: negative regulation of nitric oxide biosynthetic process
Species: Mus musculus
Database: Gene Ontology annotations
Description: Any process that stops, prevents, or reduces the frequency, rate or extent of the chemical reactions and pathways resulting in the formation of nitric oxide.
Identifier: GO:0045019
Synonyms: down regulation of nitric oxide biosynthetic process; down-regulation of nitric oxide biosynthetic process; downregulation of nitric oxide biosynthetic process; negative regulation of nitric oxide anabolism; negative regulation of nitric oxide biosynthesis; negative regulation of nitric oxide formation
Parent terms: is a negative regulation of biosynthetic process; is a regulation of nitric oxide biosynthetic process
Regulates: negatively regulates nitric oxide biosynthetic process
Aspect: biological process
Evidence codes: IDA direct assay; IEA electronic annotation; IMP mutant phenotype; ISO sequence orthology; ISS sequence or structural similarity

Genes annotated directly (14):
- Oprm1 (opioid receptor, mu 1): involved in, ISS; ISO
- Il10 (interleukin 10): involved in, ISO; IEA
- Atp2b4 (ATPase, Ca++ transporting, plasma membrane 4): involved in, IEA; ISO
- Sirpa (signal-regulatory protein alpha): involved in, IMP (occurs in macrophage; part of cellular response to lipopolysaccharide) PMID:17954568
- Dynll1 (dynein light chain LC8-type 1): acts upstream of or within, ISO | involved in, ISO
- Ptgis (prostaglandin I2 (prostacyclin) synthase): involved in, ISS; IEA; ISO
- Khsrp (KH-type splicing regulatory protein): involved in, ISS; ISO
- Sigmar1 (sigma non-opioid intracellular receptor 1): involved in, ISO; IEA
- Zc3h12a (zinc finger CCCH type containing 12A): acts upstream of, ISO; ISS PMID:18178554 | involved in, IDA PMID:21616078
- Cav1 (caveolin 1, caveolae protein): acts upstream of or within, IMP (negatively regulates nitric oxide biosynthetic process) PMID:12388077
- Rock2 (Rho-associated coiled-coil containing protein kinase 2): involved in, IMP (part of response to ischemia; occurs in brain microvascular endothelial cell; occurs in cerebral cortex; occurs in cardiac endothelial cell) PMID:29353861; ISO
- Acp5 (acid phosphatase 5, tartrate resistant): acts upstream of or within, IMP (negatively regulates nitric oxide biosynthetic process) PMID:11168643
- Gla (galactosidase, alpha): involved in, IMP PMID:15668341
- Tspo (translocator protein): involved in, ISO; IEA

Genes annotated directly: involved in, ISO (7):
Arg2, Epor, Gimap3, Gimap5, Il4, Rgn, Wdr35
